oligosaccharide binding
Homo sapiens, Gene Ontology annotations

Binding to an oligosaccharide, a molecule with between two and (about) 20 monosaccharide residues connected by glycosidic linkages.

Identifier: GO:0070492
Parent terms: is a carbohydrate binding
Child terms with annotated genes: disaccharide binding (5)
Aspect: molecular function
Evidence codes: IBA biological aspect of ancestor; IDA direct assay; IEA electronic annotation; IMP mutant phenotype; IPI physical interaction

Genes annotated directly (11):
- CHID1 (chitinase domain containing 1): enables, IPI with lipopolysaccharide PMID:20724479; IPI with N-acetyl-D-glucosamine PMID:20724479; IBA
- ITLN1 (intelectin 1): enables, IDA PMID:26148048; IBA
- REG3G (regenerating family member 3 gamma): enables, IDA PMID:16931762
- COLEC11 (collectin subfamily member 11): enables, IDA PMID:25912189
- SELE (selectin E): enables, IDA PMID:7680663; IBA; IEA
- SELL (selectin L): enables, IMP PMID:28011641; IBA; IEA
- ITLN2 (intelectin 2): enables, IBA
- LGALS9 (galectin 9): enables, IDA (part of positive regulation of viral entry into host cell; part of positive regulation of T cell migration; has input P4HB; directly positively regulates protein-disulfide reductase activity) PMID:21670307
- LGALS3 (galectin 3): enables, IDA PMID:16982911
- LOXL2 (lysyl oxidase like 2): enables, IDA PMID:23319596
- SELP (selectin P): enables, IDA PMID:11081633; IDA PMID:28011641; IDA PMID:7680663; IBA; 1 more

Complexes and other annotated entities (1):
- Glucosidase II complex: enables, IPI PMID:10929008

Further genes annotated to more specific terms (3):
LGALS1, LGALS16, LGALS12
